Organism: Schizosaccharomyces pombe
Source: PomBase single-locus phenotype annotations

Genes whose perturbation gives this phenotype (6):
- alp1 (tubulin-specific chaperone cofactor D Alp1): alp1-1315 (unknown, Not assayed or wild type, microscopy) PMID:9450991; alp1-1315 (unknown, Not assayed or wild type, microscopy) PMID:9658169
- alp11 (tubulin-specific chaperone cofactor B): alp11-924 (partial_amino_acid_deletion, Not assayed or wild type, microscopy) PMID:9658169
- atb2 (tubulin alpha 2): alp2-996 (nucleotide_mutation, Not assayed or wild type, microscopy) PMID:9658169; atb2-1212 (nucleotide_mutation, Not assayed or wild type, microscopy) PMID:9658169
- fin1 (NIMA-like serine/threonine protein kinase Fin1): fin1+ (wild_type, Overexpression, microscopy) PMID:15797925
- nda3 (beta-1 tubulin): alp12-1828 (nucleotide_mutation, Not assayed or wild type, microscopy) PMID:9658169
- prp17 (Prp19 complex WD repeat protein Prp17): prp17+ (wild_type, Overexpression, microscopy) PMID:15797925

Further genes annotated to more specific terms (3):
mto1, dis2, alp14

Phenotype: cytoplasmic microtubules absent from cell
A cell phenotype observed in the vegetative growth phase of the life cycle in which the cell does not contain detectable cytoplasmic microtubules.
Identifier: FYPO:0004702
Synonyms: absent cytoplasmic microtubules; cytoplasmic microtubules absent from cell during vegetative growth
Parent terms: is a microtubules absent from cell
Child terms with annotated genes: astral microtubules absent from cell (1); cytoplasmic microtubules nucleated from eMTOC absent from cell (1); interphase microtubules absent from cell (4)
